Organism: Arabidopsis thaliana
Source: Gene Ontology annotations
Aspect: biological process
Evidence codes: IBA biological aspect of ancestor

Genes annotated directly (2):
- PS1: involved in, IBA
- PS2: involved in, IBA

GO term: membrane protein ectodomain proteolysis
The proteolytic cleavage of transmembrane proteins and release of their ectodomain (extracellular domain).
Identifier: GO:0006509
Synonyms: ectodomain cleavage
Parent terms: is a membrane protein proteolysis
